Organism: Homo sapiens
Source: Harmonizome dataset Tabula Sapiens Gene-Cell Associations
Set type: cell type
Association: gene-cell type associations by differential expression of gene across cell types
Measurement: gene expression by RNA-seq

Genes (100):
- SCN3B (sodium voltage-gated channel beta subunit 3)
- MMRN1 (multimerin 1)
- CCL21 (C-C motif chemokine ligand 21)
- TBX1 (T-box transcription factor 1)
- GJC2 (gap junction protein gamma 2)
- PKHD1L1 (PKHD1 like 1)
- RELN (reelin)
- ANGPT2 (angiopoietin 2)
- PROX1 (prospero homeobox 1)
- PIEZO2 (piezo type mechanosensitive ion channel component 2)
- TTN (titin)
- TPM1 (tropomyosin 1)
- ABCA3 (ATP binding cassette subfamily A member 3)
- PEBP4 (phosphatidylethanolamine binding protein 4)
- NREP (neuronal regeneration related protein)
- FITM1 (fat storage inducing transmembrane protein 1)
- LAMP3 (lysosome associated membrane protein 3)
- CUBN (cubilin)
- KHK (ketohexokinase)
- FXYD2 (FXYD domain containing ion transport regulator 2)
- CSTB (cystatin B)
- RAB11FIP3 (RAB11 family interacting protein 3)
- MYL4 (myosin light chain 4)
- BAMBI (BMP and activin membrane bound inhibitor)
- TMEM38A (transmembrane protein 38A)
- KBTBD11 (kelch repeat and BTB domain containing 11)
- ENPP3 (ectonucleotide pyrophosphatase/phosphodiesterase 3)
- NEBL (nebulette)
- APOC1 (apolipoprotein C1)
- CNFN (cornifelin)
- SLC25A4 (solute carrier family 25 member 4)
- AK4 (adenylate kinase 4)
- LAPTM4B (lysosomal protein transmembrane 4 beta)
- MGAT4C (MGAT4 family member C)
- KIF26B (kinesin family member 26B)
- PKIA (cAMP-dependent protein kinase inhibitor alpha)
- CRYZ (crystallin zeta)
- OBSCN (obscurin, cytoskeletal calmodulin and titin-interacting RhoGEF)
- FLNC (filamin C)
- ACP5 (acid phosphatase 5, tartrate resistant)
- DOK4 (docking protein 4)
- GSTM3 (glutathione S-transferase mu 3)
- CRYAB (crystallin alpha B)
- FILIP1 (filamin A interacting protein 1)
- PFKP (phosphofructokinase, platelet)
- NAV1 (neuron navigator 1)
- EMC10 (ER membrane protein complex subunit 10)
- CLIC3 (CLIC family member 3)
- ALPK3 (alpha kinase 3)
- PHYHIPL (phytanoyl-CoA 2-hydroxylase interacting protein like)
- CMBL (carboxymethylenebutenolidase homolog)
- PEG10 (paternally expressed 10)
- LRRK2 (leucine rich repeat kinase 2)
- BHMT2 (betaine--homocysteine S-methyltransferase 2)
- CRYL1 (crystallin lambda 1)
- RNF152 (ring finger protein 152)
- SLC45A3 (solute carrier family 45 member 3)
- PM20D1 (peptidase M20 domain containing 1)
- LYVE1 (lymphatic vessel endothelial hyaluronan receptor 1)
- TMOD1 (tropomodulin 1)
- ISYNA1 (inositol-3-phosphate synthase 1)
- GCHFR (GTP cyclohydrolase I feedback regulator)
- PPP1R12B (protein phosphatase 1 regulatory subunit 12B)
- SNTA1 (syntrophin alpha 1)
- C1QTNF4 (C1q and TNF related 4)
- ITGA8 (integrin subunit alpha 8)
- FDX1 (ferredoxin 1)
- TSPAN2 (tetraspanin 2)
- SLC4A4 (solute carrier family 4 member 4)
- CSF3 (colony stimulating factor 3)
- TFF3 (trefoil factor 3)
- SERPINE1 (serpin family E member 1)
- SLC30A3 (solute carrier family 30 member 3)
- PRICKLE1 (prickle planar cell polarity protein 1)
- ECHDC3 (enoyl-CoA hydratase domain containing 3)
- NPPA (natriuretic peptide A)
- FN1 (fibronectin 1)
- SOX12 (SRY-box transcription factor 12)
- MDH1 (malate dehydrogenase 1)
- LRRC49 (leucine rich repeat containing 49)
- C2CD4B (C2 calcium dependent domain containing 4B)
- SC5D (sterol-C5-desaturase)
- NCAM1 (neural cell adhesion molecule 1)
- NEXN (nexilin F-actin binding protein)
- SEMA3A (semaphorin 3A)
- CCDC80 (coiled-coil domain containing 80)
- SKIDA1 (SKI/DACH domain containing 1)
- TET1 (tet methylcytosine dioxygenase 1)
- TMEM158 (transmembrane protein 158)
- PDLIM5 (PDZ and LIM domain 5)
- DENND5B (DENN domain containing 5B)
- CCDC141 (coiled-coil domain containing 141)
- PPFIBP1 (PPFIB scaffold protein 1)
- STK32B (serine/threonine kinase 32B)
- HILPDA (hypoxia inducible lipid droplet associated)
- S100A2 (S100 calcium binding protein A2)
- BDH2 (3-hydroxybutyrate dehydrogenase 2)
- TMEM88 (transmembrane protein 88)
- GIPC2 (GIPC PDZ domain containing family member 2)
- F8 (coagulation factor VIII)

Gene list: Tongue-endothelial cell of lymphatic vessel
endothelial cell of lymphatic vessel from tongue associated with CL_0002138 (Tabula Sapiens)
